Goldmann-Favre syndrome
Homo sapiens, Orphanet rare diseases and associated genes

Goldmann-Favre syndrome (GFS) is a vitreoretinal dystrophy characterized by early onset of night blindness, reduced bilateral visual acuity, and typical fundus findings (progressive pigmentary degenerative changes, macular edema, retinoschisis).

Identifier: ORPHA:53540
Parent terms: is a Rare genetic isolated progressive generalized retinal disorder; is a Rare isolated progressive generalized retinal disorder

Associated genes (1):
- NR2E3 (nuclear receptor subfamily 2 group E member 3): disease-causing germline mutation(s), PMID:10655056
